GO term: phosphatidylserine exposure on apoptotic cell surface
Species: Drosophila melanogaster
Database: Gene Ontology annotations
Description: A phospholipid scrambling process that results in the appearance of phosphatidylserine on the outer leaflet of the plasma membrane of an apoptotic cell, which acts as an 'eat-me' signal for engulfing cells. Phosphatidylserine is exposed on the apoptotic cell surface by a phospholipid scramblase activity.
Identifier: GO:0070782
Synonyms: externalization of phosphatidylserine
Parent terms: is a plasma membrane phospholipid scrambling; part of execution phase of apoptosis
Aspect: biological process
Evidence codes: IBA biological aspect of ancestor

Genes annotated directly (2):
- CG18635 (uncharacterized protein): involved in, IBA
- CG32579 (uncharacterized protein): involved in, IBA
